leukaemia
Homo sapiens, Harmonizome dataset GeneRIF Biological Term Annotations

A cancer that affects the blood or bone marrow characterized by an abnormal proliferation of blood cells.. A progressive, malignant disease of the blood-forming organs, characterized by distorted proliferation and development of leukocytes and their precursors in the blood and bone marrow. Leukemias were originally termed acute or chronic based on life expectancy but now are classified according to cellular maturity. Acute leukemias consist of predominately immature cells; chronic leukemias are composed of more mature cells. (From The Merck Manual, 2006)|A malignant (clonal) hematologic disorder, involving hematopoietic stem cells and characterized by the presence of primitive or atypical myeloid or lymphoid cells in the bone marrow and the blood. Leukemias are classified as acute or chronic based on the degree of cellular differentiation and the predominant cell type present. Leukemia is usually associated with anemia, fever, hemorrhagic episodes, and splenomegaly. Common leukemias include acute myeloid leukemia, chronic myelogenous leukemia, acute lymphoblastic or precursor lymphoblastic leukemia, and chronic lymphocytic leukemia. Treatment is vital to patient survival; untreated, the natural course of acute leukemias is normally measured in weeks or months, while that of chronic leukemias is more often measured in months or years. (Experimental Factor Ontology, EFO_0000565)

Set type: biological term
Association: gene-biological term associations from literature-supported statements describing functions of genes
Measurement: association by literature curation

Genes (191):
ABCB1, ABCC1, ABCG2, ABL1, AGO2, AKAP12, AKT1, ALOX12, ANXA2, APEX1, AQP8, ARL11, ASXL1, ATM, BACH2, BAG3, BCL2, BCR, BIRC2, BIRC3, BIRC8, BLNK, BMI1, BRAF, BRCA2,
BST2, CASP10, CAV1, CBL, CCND1, CCR5, CCR9, CD14, CD180, CD38, CD70, CD79B, CD86, CDKN1A, CDKN2A, CEBPA, CHEK2, CHST4, CKAP2, CNR2, COL18A1, CREBBP, CRKL, CSF2, CSF3R,
CTSL, CXCL12, CXCR4, CYP1A1, CYP2D6, DEFA4, DEFT1P, DHFR, DLC1, EIF4E, ELANE, ENG, EZH2, FCER2, FLT3, FLT4, FOXO1, FTO, GATA1, GATA2, GNB3, GNL3, GRB2, GSK3B, GSTA1,
GSTM1, GSTP1, GSTT1, HEMGN, HIC1, HLA-A, HLA-DPB1, HLA-DRB1, HLA-G, HMGA2, HPRT1, ICAM1, IDH1, IDH2, IGH, IGK, IKZF1, IL10, IL18, IL1B, IL6, INPP5D, IRF4, ITGA4, JAK2,
JAK3, KDM5A, KMT2A, KMT2E, KRAS, L2HGDH, LIF, LIFR, LMO2, MADD, MAP3K14, MAPK1, MAPK14, MAPK3, MBL2, MCL1, MDM2, MEFV, MIR181A1, MIR181A2, MIR221, MIR222, MIR335, MS4A1, MTHFR,
MYC, NBN, NF2, NOL3, NOS3, NOTCH1, NPM1, NQO1, NR0B2, NRAS, P2RX7, PADI2, PDGFRA, PDGFRB, PGF, PGR, PML, PRAME, PRDM12, PRKCA, PRKCZ, PRL, PTP4A3, PTPN11, RAD51,
RHOA, RHOU, ROR1, RUNX1, RUNX1T1, SEL1L, SELL, SEMA3B, SEPTIN6, SERPINB10, SETBP1, SF3B1, SLC19A1, SPI1, SRC, SSX2IP, STAT5B, SYK, TAL1, TERC, TET2, TGFB1, TLR4, TNFRSF10A, TOP2A,
TOP3A, TP53, TP63, TP73, TPMT, TRIB2, TRIP12, TTR, ULBP2, USF2, VEGFC, VHL, WNT5A, WT1, XIAP, ZAP70
